Phenotype: Agenesis of maxillary premolar
Species: Homo sapiens
Database: Human Phenotype Ontology gene annotations
Description: Agenesis of maxillary premolar.
Identifier: HP:0011052
Synonyms: Agenesis of maxillary bicuspid; Failure of development of maxillary bicuspid; Failure of development of maxillary premolar
Parent terms: is a Agenesis of premolar

Genes with this phenotype in their diseases (1):
- KCTD1 (potassium channel tetramerization domain containing 1): dental radicular dysplasia (OMIM:621434, 2/9)
